Organism: Homo sapiens
Source: ChEA3 tissue library, endocrine glands
Content: genes co-expressed with the factor in samples of this tissue

Co-expressed genes (300):
EPHA6, KRT8P29, RP11-727F15.14, AP001331.1, MTCO1P4, MTND1P5, VN1R11P, SAP18P3, TMEM95, RP1-102G20.2, CICP16, PABPN1L, CTD-2396E7.7, MTCO2P4, ATF4, SMARCE1P3, SLC9A3P1, GPR152, MARK2P6, KISS1, PPP1R2P6, RP4-764D2.1, FUT5, FNDC7, CTD-2623N2.3,
PSMD1, SENP3, RP11-365D23.2, NTF6A, MROH4P, IGHEP1, REXO1L8P, TEX28, RP11-576N17.4, OR5AU1, NDUFAF4P4, GARIN5B, ST13P21, WASHC2C, SEPTIN7P1, CTB-60B18.10, TNFRSF10D, KIDINS220, BICD1P1, PGAM1P3, REC114, PAPOLB, MRPS15P1, OGFOD1P1, SIGLEC18P,
TRIM64EP, RP11-1006G14.5, IQCJ, RP11-779O18.2, RP11-1281K21.1, NUTM2E, FOXD4L6, FOXD4L5, POU4F3, FRG2EP, OR2L2, RP11-430G17.1, RP1-102G20.4, WASHC2A, RP11-102M11.1, TEX13D, SPATA2, MFRP, AP000648.6, SLC22A6, STPG3, RP11-456P18.2, NUDT17, NHLH1, CALHM4,
GHC-602D8.2, ASS1P12, TMEM74, GOLT1A, SNX8, ATP6V1C1, RP11-338C15.2, CTD-3074O7.11, POU1F1, KRT18P4, GET1P1, RP5-1065J22.4, REXO1L11P, REM2, SLC10A5P1, APOBEC4, CHM, CYCSP55, LCE1B, KLRC3, DCDC2C, RP11-400K9.2, CDCP2, SRSF3, VN1R13P,
RP11-18B3.3, AC079112.1, RP11-339B21.8, SLC25A44, RAB44, GALR2, LATS2, AP5Z1, GDPD3, CIAO2AP2, IL17C, PKLR, WASHC5, RP11-349G13.2, NPTN, TRHR, RP3-391O22.3, MARK3P3, IMPDH1P4, SLC23A1, RAB5CP2, SPATA25, RP11-313I2.7, MCOLN1, SPACA4,
HSPE1P22, OR2L8, OR2L13, VHLL, RPL12P24, TTC24, FOXD4, CCDC83, TRIM60P19, RNF151, CEP162, CLK3P2, EFCAB14P1, MICU1, CD160, PDC, CCDC17, FREY1, PGBP, ZNF79, SLC10A1, ATP6V0D1, RP11-361M10.3, MEP1B, CLIC4P2,
RP1-138B7.4, UAP1L1, RP5-934G17.6, FOXD4L1, REXO1L2P, GRIN1, TSC1, RPS3AP2, WNT8B, SLC25A6P5, ATP6V1H, RP11-20I23.3, RP1-232L22__A.1, VPS41, DUSP8, AP000350.6, POLG2, FOXD3, CLCA3P, IMMP1LP3, SLC9A3P3, SRSF10P1, MTHFD2P6, GNAT1, RP11-723O4.3,
CCDC169-SOHLH2, XRN1, WDR26, TNKS2, UBR5, DVL2, ZKSCAN8P2, DLX2, AFF4, SLC12A6, PAQR6, CCDC166, RP3-461F17.1, RP1-186E20.1, TMEM235, COX11P1, CLDN19, KDM5C, CTB-179I1.1, FBXO28, OR10V2P, GTF2H1, BAAT, ZFYVE26, CLEC4A,
JPH3, CLEC2B, CACYBPP3, ASS1P9, ATG14, RP11-46A10.8, AC017104.4, CTSA, LHB, TINCR, RP13-1056D16.2, RPL31P47, DPPA2P2, TAF2, RP11-14I17.1, RP11-297K7.1, MAP3K19, RP11-293B20.2, LAMP1, TPTE2, ADAM11, GOLGA6D, LHX4, OVGP1, PPRC1,
RP11-206P5.2, VN1R3, ATP6V0E1, ZNF207, AMH, SLC25A52, TSBP1, LINGO3, SNX32, NPM1P26, HELZ, TCEA1P4, AIFM1P1, ASXL2, LGALS8, RBM19, GOLGA6A, GPR137B, SEC31B, RP11-417N10.3, SLC35G6, AC069282.6, C8orf88, GLMP, RP11-382M14.1,
PRPS1P2, RP11-287D1.3, CNTF, LZTFL1, CIMAP1D, RP11-89B16.2, FNDC11, PYDC1, ASH1L, CICP22, ANKRD26P2, CICP13, FAM209A, CICP11, MRPS31P2, TEAD1, U47924.6, THOC6, MFSD1, GPATCH3, MMP25, WFDC12, UVRAG, ZIC5, RB1CC1,
RP11-267N12.2, DIP2B, COMMD9, KRT18P9, PHB1P15, GS1-304P7.1, SACK1G, GLDCP1, PGGT1BP2, AC006499.7, ALOXE3, CTD-2033A16.2, RP11-468O2.1, PEA15, CTD-2571L23.9, CYP2T3P, VDAC2P4, RP11-203I16.7, CD300LB, VN1R67P, RPS20P35, GALR3, PRDX3P3, GJB7, ZBTB40

Transcription factor: OTP (orthopedia homeobox)
